Cystic hygroma
Homo sapiens, Enrichr library Rare Diseases GeneRIF ARCHS4 Predictions

Set type: genes associated with a disease
Resource: https://www.ncbi.nlm.nih.gov/gene/about-generif

Genes (199):
MYOG C1R SYDE1 GAS6 AMOTL1 ATP2B4 PALM2AKAP2 LIMS2 ADAMTS5 HSPB2 TIMP2 CAPN2 C1orf198 EPS8 NID1 CRIM1 ACTN1 H6PD TRIO CAV1 MYL11 CNOT12 DDR2 RCN3 HSPB2-C11orf52
TNS2 LRRC17 RAPSN COL18A1 VGLL3 PDGFC MYMK KIF1C COL5A2 RPS6KA2 NT5E TRIM55 HDLBP CFL2 GPC1 KIF13A ITGB1 MRC2 KIRREL1 LMO7 AFAP1 EHD2 HTRA1 FSTL1 ACTC1
COL6A1 COL3A1 DAG1 EVC BOK SEC61A1 NAIF1 PTPN21 FN1 PXDC1 MYO1B RP11-613M10.9 SETD7 MYF5 ABLIM3 KANK2 CDH13 KLHL41 MAMDC2 TUBB6 DOCK1 C1S LAMB1 SPTBN1 ITGA7
COL1A2 LIMA1 ATOH8 LAMA4 TSPAN9 IGFBP4 CDC42EP1 CAVIN1 ASB5 MAP4 FARP1 UNC45B MYO1C MYBPH THBS1 MPRIP KIF5B LRP1 CAV2 NID2 CLMP MFAP5 PALLD EPAS1 TRAM2
FERMT2 LAMB2 EPB41L2 FKBP10 FBN1 ANXA6 PRRX1 MYF6 TGFBR2 MXRA8 LOXL1 ADAMTS7 MYH9 COL1A1 CYBRD1 BMP1 TNNI1 SVIL EXT1 TAGLN FBLN2 GNG12 CD248 ABI3BP RAD23B
ARHGEF17 SH3PXD2A LGR6 CALU CHST3 SASH1 HEYL ADAMTS2 MYOF CHRNG NDST1 RAB11FIP5 SLC12A4 RAPH1 MMP2 COL6A2 FRMD6 JPH2 SMTN CDH15 STARD13 ITGBL1 SPARC FKBP9 LATS2
ZCCHC24 LTBP2 MRAS CALD1 NFE2L1 TBX15 TPM2 JCAD COL12A1 AFAP1L1 NEK7 NNMT COL4A2 TMTC1 COL5A1 ANKRD1 MYL1 ZBTB47 CKAP4 CDC42BPB TPM4 CTNNA1 COL16A1 SGCA TEAD1
ADGRA2 LAMC1 CYTH3 LAMA2 LPAR1 LOXL2 ANO6 HTRA3 IL6ST EFEMP2 HSPB3 MYL9 ABL1 TRIP12 CCDC80 CLIC4 HEG1 PDGFRB PTPRM ANTXR1 SERPINH1 PXDN PARVA CAV3
